oxidoreductase activity, acting on the CH-NH group of donors
Escherichia coli K-12, Gene Ontology annotations

Catalysis of an oxidation-reduction (redox) reaction in which a CH-NH group acts as a hydrogen or electron donor and reduces a hydrogen or electron acceptor.

Identifier: GO:0016645
Parent terms: is a oxidoreductase activity
Child terms with annotated genes: oxidoreductase activity, acting on the CH-NH group of donors, NAD or NADP as acceptor (12); oxidoreductase activity, acting on the CH-NH group of donors, oxygen as acceptor (1); oxidoreductase activity, acting on the CH-NH group of donors, quinone or similar compound as acceptor (1)
Aspect: molecular function
Evidence codes: IEA electronic annotation

Genes annotated directly (1):
- mnmC (fused tRNA 5-aminomethyl-2-thiouridylate methyltransferase and tRNA 5-aminomethyl-2-thiouridylate synthase): enables, IEA

Further genes annotated to more specific terms (14):
queF nfsB ssuE rutF fre yddH folD proC cysJ metF putA folA folM solA
